Organism: Homo sapiens
Source: Harmonizome dataset PFOCR Pathway Figure Associations 2023
Set type: pathway

Genes (7):
AKT2, CDH2, CDK9, MTOR, NFATC3, PDK1, PDK2

Gene set: PMC3180440__F3
Regulation of the late myogenic transcriptional program by the kinome (Pathway Figure Optical Character Recognition, )
Study: PMC3180440
Link: https://pfocr.wikipathways.org/figures/PMC3180440__F3.html
